# Late fontanel closure

Organism: Homo sapiens
Source: DisGeNET, all sources
Class: Finding

Score 0.3 or more (1):
PTDSS1

Score 0.1 to 0.3 (40):
ACTB, ACTG1, RERE, ATP7A, CREBBP, EP300, FGFR3, FGFR2, FLNA, GABRD, HSD17B4, IGF2, LIG4, LMNA, ROR2, PDGFRB, POU1F1, ALDH18A1, RPS19, SKI, TBCE, TWIST1, NAA10, KCNAB2, ZMPSTE24,
CRTAP, FBLN5, ATP6V0A2, EFEMP2, NSUN2, RNF125, FAM20C, FAM111A, PRDM16, P3H1, ANTXR1, CHST14, AMER1, H19, SH3PXD2B

UMLS: C0277828
